Set: UPF2
Species: Homo sapiens
Database: Harmonizome dataset Pathway Commons Protein-Protein Interactions
Description: UPF2 regulator of nonsense transcripts homolog (yeast). This gene encodes a protein that is part of a post-splicing multiprotein complex involved in both mRNA nuclear export and mRNA surveillance. mRNA surveillance detects exported mRNAs with truncated open reading frames and initiates nonsense-mediated mRNA decay (NMD). When translation ends upstream from the last exon-exon junction, this triggers NMD to degrade mRNAs containing premature stop codons. This protein is located in the perinuclear area. It interacts with translation release factors and the proteins that are functional homologs of yeast Upf1p and Upf3p. Two splice variants have been found for this gene; both variants encode the same protein. [provided by RefSeq, Jul 2008] (NCBI Entrez Gene Database, 26019)
Link: http://www.ncbi.nlm.nih.gov/gene/26019
Set type: interacting protein
Association: protein-protein associations from low-throughput or high-throughput protein-protein interaction data
Measurement: association by data aggregation

Genes (939):
A2M, ABCF1, ABCF2, ABCF3, ABL1, ACIN1, ACTB, ACTL6A, ACTR1A, ACTR2, ADNP, AFG2A, AFG2B, AGPAT1, AHNAK, AKAP8, AKTIP, ALYREF, ANAPC1, ANAPC10, ANAPC2, ANAPC7, ANLN, ANXA11, ANXA2,
ANXA7, AP1B1, AP3B1, APBB1IP, API5, AQR, ARAP1, ARCN1, ARF4, ARF5, ARFGEF2, ARFIP1, ARGLU1, ARHGEF1, ARHGEF2, ARID1A, ARL1, ARL8B, ART4, ASF1A, ASH2L, ATM, ATP1B3, ATP5F1A, ATR,
ATRX, AURKA, AURKB, BABAM1, BACH1, BAZ1A, BCAS2, BCL7C, BCLAF1, BET1, BID, BLM, BRD2, BRD4, BRD7, BRD8, BRIX1, BTAF1, BUB1, BUB1B, BUB3, BZW1, BZW2, C1orf35, CAD,
CALR, CAMSAP3, CAND1, CAPG, CAPZA1, CARD10, CARM1, CASC3, CCDC59, CCNB1, CCNT1, CCT2, CCT3, CCT4, CCT5, CCT6A, CCT7, CCT8, CDC16, CDC20, CDC23, CDC27, CDC42, CDC5L, CDC73,
CDK1, CDK12, CDK2, CDK3, CDK9, CDKN2AIP, CELF2, CENPE, CEP55, CFL1, CHAF1A, CHD1L, CHD3, CHD4, CHD7, CHD8, CHEK1, CHERP, CIZ1, CKAP5, CLASP1, CLINT1, CLP1, CNOT1, CNOT10,
CNOT12, CNOT3, COA5, COL1A1, COMTD1, COPA, COPB1, COPB2, COPG1, COPG2, COPS3, COPS5, COPS6, COX5B, CPNE3, CPSF1, CPSF2, CPSF3, CPSF4, CPSF6, CPSF7, CSE1L, CSK, CSTF3, CTNNA1,
CTNND1, CTPS1, CTTN, CUL1, CUL2, CWC15, CYBA, DAZAP1, DCP1A, DCP1B, DCP2, DCTN1, DCTN2, DDB1, DDX1, DDX17, DDX19A, DDX19B, DDX21, DDX23, DDX39A, DDX39B, DDX3X, DDX41, DDX42,
DDX46, DDX47, DDX5, DDX6, DEPDC7, DES, DHX15, DHX8, DHX9, DIAPH1, DIAPH3, DIDO1, DMAP1, DNAJA1, DNAJA2, DNAJC13, DNAJC9, DNM1L, DNM2, DOCK1, DOCK2, DOCK5, DOCK8, DPF2, DRG1,
DSP, DTYMK, DYNC1H1, DYNC1LI1, DYNC1LI2, DYNLL2, E4F1, EBNA1BP2, ECT2, EDC4, EEF1A1, EEF2, EEFSEC, EFTUD2, EHD1, EHD4, EHMT1, EIF1, EIF2B4, EIF2D, EIF2S1, EIF2S2, EIF2S3, EIF3B, EIF3E,
EIF3G, EIF3H, EIF3I, EIF3L, EIF4A1, EIF4A2, EIF4A3, EIF4G1, EIF4G2, EIF5B, ELAVL1, ELF2, ELP1, ENAH, ENO1, EPB41L3, EPPK1, EPS8L2, ERAL1, ERCC1, ERCC6L, ESS2, ETF1, ETV6, EWSR1,
EXOC1, EXOC2, EXOC3, EXOC4, EXOC5, EXOC7, EXOSC1, EXOSC10, EXOSC2, EXOSC4, EXOSC6, EXOSC8, FAF1, FANCD2, FANCI, FASN, FEN1, FERMT1, FHOD1, FIP1L1, FIS1, FLNC, FLYWCH1, FUBP1, FUS,
FYTTD1, G3BP2, GADD45GIP1, GAPDH, GATAD2A, GATAD2B, GCN1, GEMIN4, GEMIN6, GFAP, GIPC1, GMPS, GNA14, GNAS, GNB3, GNL3L, GOLGA4, GOLGB1, GPS2, GSDME, GSPT1, GSTP1, GTF2I, GTF3C1, GTF3C2,
GTF3C3, GTF3C4, GTF3C5, GTPBP1, GTPBP4, GTSE1, GULP1, H1-3, HAUS7, HBB, HBS1L, HBZ, HDAC1, HDAC2, HDLBP, HELLS, HEY1, HIC2, HIKESHI, HIP1R, HIRA, HLTF, HMGA1, HMGB1, HMMR,
HNRNPA0, HNRNPA1, HNRNPA2B1, HNRNPA3, HNRNPAB, HNRNPC, HNRNPCL1, HNRNPD, HNRNPF, HNRNPH1, HNRNPK, HNRNPL, HNRNPM, HNRNPR, HNRNPU, HOXA9, HOXB9, HOXC8, HOXC9, HS3ST3A1, HSF2BP, HSP90AA1, HSP90AB1, HSP90B1, HSPA12A,
HSPA5, HSPA6, HSPA8, HSPB1, HSPD1, HTATSF1, HUWE1, IER3IP1, IK, ILF2, ILF3, ILK, INTS1, INTS12, INTS13, INTS3, INTS6, INTS8, IPO5, IPO7, IPO9, IQGAP1, ITGB1, ITPK1, KANSL1,
KDM1A, KHDRBS1, KIF11, KIF21A, KIF27, KIF2C, KIF4A, KIFBP, KLF16, KMT2D, KNL1, KPNA1, KPNA2, KPNB1, KRT18, KRT5, KRT6C, KTI12, LAS1L, LDHA, LDHB, LDLRAP1, LENG1, LENG9, LGR4,
LIMS1, LMNA, LMO7, LRRC1, LRRC40, LRRC47, LRWD1, LSM1, LSM14A, LSM2, LUC7L2, MACF1, MAD1L1, MAGED2, MAGEE2, MAGOH, MAP1A, MAP1LC3B, MAP2K2, MAP2K3, MAP2K4, MAP2K7, MAP7, MAP7D2, MARCKS,
MARK2, MATR3, MAZ, MBD3, MDN1, MED12, MED12L, MED16, MED30, MED4, MED8, MELK, METTL13, MIF, MKI67, MLH1, MLKL, MMS22L, MORF4L1, MORF4L2, MPP2, MRE11, MRPL40, MSANTD4, MSH2,
MSH6, MSX1, MTA2, MTA3, MTREX, MVP, MYB, MYBBP1A, MYH10, MYH9, MYL12A, MYL6, MYO15B, MZT2B, NACA, NACC1, NAT10, NBN, NCAPD2, NCAPG, NCAPH, NCBP1, NCBP2, NCOR1, NCOR2,
NDC80, NDUFA7, NEFM, NELFB, NELFCD, NF1, NFIC, NFKB2, NIBAN2, NIPBL, NOB1, NOLC1, NOMO1, NONO, NOP53, NPM1, NR2C2, NR2F2, NR2F6, NRF1, NRG1, NSF, NSUN5, NUCLEOLIN, NUDC,
NUDT21, NUF2, NUP107, NUP153, NUP155, NUP37, NUP50, NUP93, NXF1, OLA1, ORC2, ORC3, OXSR1, PABPC1, PABPN1, PAIP1, PAK1, PAK4, PARN, PARP1, PARP4, PARVA, PARVB, PAXIP1, PBRM1,
PCBP1, PCBP2, PCF11, PCNT, PDCD6, PDCD6IP, PDCD7, PDLIM7, PDP1, PELO, PELP1, PFKM, PFKP, PHB2, PHGDH, PICALM, PIK3R4, PITX1, PKN2, PKP3, PLEC, PLK1, PLRG1, PLS3, PNN,
POGZ, POLD1, POLE, POLR1C, POLR2A, POLR2E, POLR3D, POLR3E, PPFIA1, PPIL1, PPM1D, PPP1CA, PPP2R1A, PPP2R1B, PRC1, PRCC, PRKAG1, PRKDC, PRMT1, PRP4K, PRPF19, PRPF3, PRPF31, PRPF40A, PRPF6,
PRPF8, PSMC1, PSMC2, PSMC3, PSMC4, PSMC5, PSMC6, PSMD1, PSMD11, PSMD12, PSMD13, PSMD2, PSMD3, PSTPIP2, PTBP1, PTBP2, PTBP3, PUF60, PUM1, PUM2, PURA, PWP1, RAB10, RAB1A, RAB23,
RAB8B, RABAC1, RAC3, RACGAP1, RAD18, RAD21, RAD50, RAE1, RALY, RAN, RANBP2, RANGAP1, RAVER1, RBBP4, RBBP5, RBBP7, RBFOX2, RBM10, RBM14, RBM15, RBM17, RBM39, RBM4, RBM45, RBM7,
RBM8A, RBMX, RCBTB1, RCOR1, RER1, RFC2, RFC3, RFC4, RFC5, RFX1, RFX5, RIF1, RING1, RIOK1, RNF130, RNF17, RNF2, RNF32-DT, RNPC3, RNPS1, ROCK2, RPL11, RPL12, RPL13, RPL13A,
RPL19, RPL22, RPL23A, RPL24, RPL3, RPL30, RPL31, RPL35A, RPL36, RPL38, RPL4, RPL5, RPL7A, RPL8, RPLP0, RPRD1A, RPS10, RPS11, RPS13, RPS14, RPS15, RPS16, RPS18, RPS19, RPS19BP1,
RPS25, RPS27, RPS28, RPS3, RPS4X, RPS6, RPS6KA4, RPS6KB2, RPS7, RPSA, RRP7A, RSRC2, RTCB, RUVBL1, RUVBL2, RXRB, S1PR5, SACK1D, SACS, SAFB, SART1, SCAF8, SCHIP1, SCRIB, SCYL2,
SEC16A, SEC23A, SEC23B, SEC24B, SEC24C, SEC31B, SEH1L, SENP3, SEPTIN7, SEPTIN9, SERBP1, SERF2, SERPINE1, SETX, SF3A1, SF3A2, SF3A3, SF3B1, SF3B2, SF3B3, SF3B4, SF3B5, SFI1, SFPQ, SHC1,
SHOC2, SHROOM3, SIN3A, SKA3, SLBP, SMARCA2, SMARCA5, SMARCAD1, SMARCB1, SMARCC1, SMARCC2, SMARCD1, SMARCE1, SMC1A, SMC2, SMC3, SMC4, SMCHD1, SMG1, SMG5, SMG6, SMG7, SMG8, SMG9, SMN2,
SNAP29, SNAPC4, SND1, SNRNP200, SNRNP35, SNRNP40, SNRNP70, SNRPA, SNRPA1, SNRPB2, SNRPD1, SNRPD3, SNRPE, SNUPN, SNW1, SNX12, SNX2, SNX3, SPEN, SPTAN1, SPTBN1, SQSTM1, SREK1, SRI, SRP19,
SRP54, SRP68, SRP72, SRRM1, SRRM2, SRSF1, SRSF11, SRSF2, SRSF3, SRSF4, SRSF5, SRSF6, SRSF7, SSBP1, SSRP1, SSUH2, STAB1, STAG1, STAG2, STAT3, STAU1, STK24, SUGT1, SUMO1, SUMO3,
SUPT16H, SUPV3L1, SYMPK, SYNCRIP, TAF12, TAF15, TAF5L, TAF9, TANC2, TAOK1, TARDBP, TBL1XR1, TCP1, TERF2, TF, TFCP2, THAP1, THOC1, THOC2, THRAP3, TIA1, TIAL1, TIMM44, TK1, TLN1,
TLN2, TMED10, TMOD3, TMPO, TNFAIP2, TNNI2, TNPO1, TNPO2, TNRC6C, TOP3B, TOPBP1, TOX4, TP53, TP63, TPR, TPX2, TRAP1, TRIM21, TRIM28, TRIM33, TRIP11, TRIP12, TRIP13, TRMT1L, TRRAP,
TRUB1, TSG101, TTI1, TTK, TUBA1A, TUBA1C, TUBA3E, TUBA4A, TUBB, TUBB1, TUBB2A, TUBB3, TUBB4B, TUBG1, TUBGCP2, TUBGCP3, TUBGCP4, TUFM, TWF1, TXN, TYMS, U2AF1, U2AF2, U2SURP, UACA,
UBA5, UBC, UBE2M, UBE2N, UBE2Q1, UBE2S, UBL4A, UBN1, UCHL5, UMPS, UNC45A, UPF1, UPF3A, UPF3B, USO1, USP10, USP24, USP39, USP48, VASP, VAT1, VCP, VIM, VPS33A, VPS33B,
VPS36, VPS51, VRK1, WAPL, WDR18, WDR33, WDR41, WDR48, WDR5, WIZ, WNK1, WRNIP1, XPO1, XPO5, XPO6, XRCC6, XRN1, XRN2, YBX3, YEATS4, YIPF1, YKT6, YLPM1, YTHDC2, YWHAE,
YY1, ZBTB4, ZBTB48, ZBTB7C, ZC3HC1, ZFP36, ZGPAT, ZMAT5, ZNF326, ZNF408, ZNF44, ZNF638, ZNF676, ZNF768
